microRNA set: vascular wound healing (GO:0061042)
Species: Homo sapiens
Database: miEAA, GO Annotations indirect mature

microRNAs (259):
hsa-let-7a-5p, hsa-let-7b-5p, hsa-let-7c-5p, hsa-let-7d-5p, hsa-let-7e-5p, hsa-let-7f-5p, hsa-let-7g-5p, hsa-let-7i-5p, hsa-miR-1-3p, hsa-miR-1-5p, hsa-miR-101-3p, hsa-miR-101-5p, hsa-miR-106a-5p, hsa-miR-106b-5p, hsa-miR-107, hsa-miR-122-5p, hsa-miR-1224-3p, hsa-miR-1236-3p, hsa-miR-1238-3p, hsa-miR-124-3p, hsa-miR-1252-3p, hsa-miR-1253, hsa-miR-125a-3p, hsa-miR-125a-5p, hsa-miR-126-3p,
hsa-miR-126-5p, hsa-miR-1260a, hsa-miR-1260b, hsa-miR-127-5p, hsa-miR-1277-5p, hsa-miR-1293, hsa-miR-1304-5p, hsa-miR-1305, hsa-miR-133a-3p, hsa-miR-134-5p, hsa-miR-140-5p, hsa-miR-141-5p, hsa-miR-142-5p, hsa-miR-143-5p, hsa-miR-145-5p, hsa-miR-146a-3p, hsa-miR-147a, hsa-miR-150-5p, hsa-miR-155-5p, hsa-miR-15a-5p, hsa-miR-15b-5p, hsa-miR-16-1-3p, hsa-miR-16-5p, hsa-miR-17-3p, hsa-miR-17-5p,
hsa-miR-181a-5p, hsa-miR-185-5p, hsa-miR-186-5p, hsa-miR-190a-3p, hsa-miR-192-5p, hsa-miR-195-5p, hsa-miR-199a-3p, hsa-miR-199a-5p, hsa-miR-19a-3p, hsa-miR-19b-1-5p, hsa-miR-19b-3p, hsa-miR-200b-3p, hsa-miR-200c-3p, hsa-miR-202-3p, hsa-miR-203a-3p, hsa-miR-205-3p, hsa-miR-205-5p, hsa-miR-206, hsa-miR-20a-5p, hsa-miR-20b-5p, hsa-miR-21-5p, hsa-miR-215-5p, hsa-miR-224-3p, hsa-miR-24-3p, hsa-miR-26b-5p,
hsa-miR-27a-3p, hsa-miR-296-5p, hsa-miR-297, hsa-miR-299-3p, hsa-miR-29a-3p, hsa-miR-29b-3p, hsa-miR-29c-3p, hsa-miR-302d-3p, hsa-miR-3119, hsa-miR-3121-5p, hsa-miR-3126-5p, hsa-miR-3130-3p, hsa-miR-3135b, hsa-miR-3150b-3p, hsa-miR-3163, hsa-miR-3183, hsa-miR-3185, hsa-miR-320a-3p, hsa-miR-329-3p, hsa-miR-330-3p, hsa-miR-335-3p, hsa-miR-335-5p, hsa-miR-340-5p, hsa-miR-34a-5p, hsa-miR-34b-3p,
hsa-miR-361-5p, hsa-miR-3613-3p, hsa-miR-362-3p, hsa-miR-363-5p, hsa-miR-3646, hsa-miR-3652, hsa-miR-3658, hsa-miR-3662, hsa-miR-3678-5p, hsa-miR-369-3p, hsa-miR-372-3p, hsa-miR-373-3p, hsa-miR-374a-5p, hsa-miR-374b-3p, hsa-miR-374b-5p, hsa-miR-375-3p, hsa-miR-377-3p, hsa-miR-378a-3p, hsa-miR-383-5p, hsa-miR-3924, hsa-miR-3928-5p, hsa-miR-3941, hsa-miR-410-3p, hsa-miR-423-3p, hsa-miR-424-5p,
hsa-miR-4263, hsa-miR-4264, hsa-miR-429, hsa-miR-4294, hsa-miR-4423-5p, hsa-miR-4430, hsa-miR-4434, hsa-miR-4458, hsa-miR-4483, hsa-miR-4497, hsa-miR-4500, hsa-miR-4516, hsa-miR-451b, hsa-miR-452-3p, hsa-miR-4524a-5p, hsa-miR-4524b-5p, hsa-miR-4635, hsa-miR-4662a-5p, hsa-miR-4670-3p, hsa-miR-4694-5p, hsa-miR-4704-3p, hsa-miR-4709-3p, hsa-miR-4714-5p, hsa-miR-4717-5p, hsa-miR-4719,
hsa-miR-4723-3p, hsa-miR-4735-5p, hsa-miR-4753-3p, hsa-miR-4753-5p, hsa-miR-4768-5p, hsa-miR-4784, hsa-miR-4786-3p, hsa-miR-4789-5p, hsa-miR-4793-3p, hsa-miR-4797-3p, hsa-miR-4799-5p, hsa-miR-495-3p, hsa-miR-497-5p, hsa-miR-5007-3p, hsa-miR-501-5p, hsa-miR-5011-5p, hsa-miR-503-5p, hsa-miR-504-3p, hsa-miR-504-5p, hsa-miR-509-3p, hsa-miR-5193, hsa-miR-5197-3p, hsa-miR-520g-3p, hsa-miR-520h, hsa-miR-522-3p,
hsa-miR-548aa, hsa-miR-548ap-3p, hsa-miR-548as-3p, hsa-miR-548at-3p, hsa-miR-548ay-3p, hsa-miR-548az-5p, hsa-miR-548c-3p, hsa-miR-548n, hsa-miR-548t-3p, hsa-miR-548t-5p, hsa-miR-549a-3p, hsa-miR-550b-3p, hsa-miR-5580-3p, hsa-miR-5590-3p, hsa-miR-564, hsa-miR-567, hsa-miR-568, hsa-miR-5682, hsa-miR-5688, hsa-miR-5692a, hsa-miR-5692b, hsa-miR-5692c, hsa-miR-5693, hsa-miR-5694, hsa-miR-5698,
hsa-miR-5703, hsa-miR-573, hsa-miR-576-5p, hsa-miR-578, hsa-miR-598-5p, hsa-miR-603, hsa-miR-607, hsa-miR-646, hsa-miR-6499-3p, hsa-miR-6501-5p, hsa-miR-6507-3p, hsa-miR-6507-5p, hsa-miR-6511b-5p, hsa-miR-6515-3p, hsa-miR-6516-3p, hsa-miR-660-3p, hsa-miR-670-3p, hsa-miR-670-5p, hsa-miR-671-5p, hsa-miR-6715b-3p, hsa-miR-6745, hsa-miR-6748-5p, hsa-miR-6756-5p, hsa-miR-6759-5p, hsa-miR-6766-5p,
hsa-miR-6768-3p, hsa-miR-6769a-5p, hsa-miR-6769b-3p, hsa-miR-6769b-5p, hsa-miR-6793-5p, hsa-miR-6804-5p, hsa-miR-6806-3p, hsa-miR-6809-3p, hsa-miR-6811-5p, hsa-miR-6826-3p, hsa-miR-6833-3p, hsa-miR-6838-3p, hsa-miR-6838-5p, hsa-miR-6844, hsa-miR-6847-5p, hsa-miR-6865-3p, hsa-miR-6870-3p, hsa-miR-6871-3p, hsa-miR-6873-5p, hsa-miR-6875-5p, hsa-miR-6892-3p, hsa-miR-7-1-3p, hsa-miR-7-2-3p, hsa-miR-718, hsa-miR-744-3p,
hsa-miR-8485, hsa-miR-891a-3p, hsa-miR-892b, hsa-miR-9-5p, hsa-miR-93-5p, hsa-miR-942-3p, hsa-miR-942-5p, hsa-miR-95-5p, hsa-miR-98-5p
